# GSX1 (GS homeobox 1)

Organism: Homo sapiens
Source: ChEA3 tissue library, other lower GI
Content: genes co-expressed with the factor in samples of this tissue

Co-expressed genes (300):
RP5-1121H13.1, DUX4L35, IGHV3-33-2, ISCA1P3, RP11-747H12.3, GAGE12F, GAGE12G, GFY, PDE4DIPP1, CTSL3P, RSPO4, COL22A1, AC006022.4, CTD-3187F8.6, MYLKP1, RP11-513O17.1, CTSLP8, RP11-281B1.2, ANKRD30BP1, OR7A15P, CLU, IGKV2D-23, RP11-178H8.3, HAND1, OR7A1P,
RP11-642E20.3, AGFG2, CH17-262O2.1, AC152010.1, LY6H, LGI2, PALD1, NPY, CYCSP49, CACNG4, RPL36P19, ADRA2B, RP11-1252D15.1, EDN3, IGLV3-16, ESRRAP1, EPHA4, GPR20, HOXC10, ADGRA1, FAM90A5, IGHVIII-44, IGHV3-29, MYH13, TAFA1,
KIT, AMPD3, NKX3-2, HOXC12, PDE4C, FGF3, SRIP2, PDLIM1P2, ZNF885P, PLVAP, PTH2, RP4-771M4.2, MAGEA4, CA2, TRAV8-5, SPRY4, AC012512.1, CH507-216K13.1, GLP2R, KRTAP4-1, MTND3P20, ANKS1A, PRKCQ, ANO1, SPANXC,
NTRK2, CDK2AP2P2, PCDHB8, ATP2A3, RP11-218E15.1, SIGLEC30P, RIT2, DCHS2, SAGE3P, CTSL, LL22NC03-123E1.5, NPBWR1, INMT, MTCO3P10, RP11-528M18.3, RP11-564C4.4, FRG2IP, MTND6P16, HNRNPRP2, SALL4P1, RP11-747H12.1, ATG3P1, RP11-707M1.7, GSG1L2, ANXA3,
KCNA6, REXO1L6P, PTCD2P1, WI2-2373I1.1, AC004987.9, SERBP1P4, MSGN1, PPP1R26P4, CYP11B2, RP11-260A9.1, RP11-404E12.1, GABRA4, KRT78, WI2-2334D6.1, SPRR2E, OR56B3P, OR10H5, CD300A, UGT2A3P7, RP11-74M13.3, MTND3P19, RP11-156G14.6, IVL, CYP11B1, MTCYBP12,
GEMIN2P2, PDE2A, GRXCR1, MTND4P18, OR7A10, SFTPC, KIF18BP1, OR2L13, KRTAP4-7, CYP4F9P, MAGEA6, IBA57, ABHD17AP8, AC016727.3, GARIN3P1, MTND1P7, PRR20FP, RP1-281E18.1, RP1-56K13.6, RP11-292I17.1, RP11-408E5.4, RP11-485B17.9, RP11-488I4.2, RP11-492C2.1, RP11-656A10.1,
RPL7AP13, RPS27AP14, RPS28P8, TSPY6P, GAPDHP53, ELL2P3, VENTXP2, RP11-528A4.3, OPALIN, RP11-160C18.5, GPR52, OR11H5P, NR5A1, CNGA2, TPMTP3, GAPDHP19, BPIFA1, TBC1D3G, KRT8P6, RP11-776K3.1, RP11-140K17.2, KRTAP22-2, MTND4P21, RP6-99M1.1, CYP4F36P,
AC011225.1, RPL23AP41, RP11-196D18.2, SFTPA3P, TMCC1P1, AC019185.2, SPEM1, LL22NC03-22A12.12, UBE2WP1, SLC35G3, KRTAP6-1, MTCO1P49, OSR1, DKK2, USP40, FGL2, CRIP1P4, TUBB8P3, AP006294.2, RP11-149F8.4, TRAV8-4, RP11-169D4.3, RAET1M, GDF2, SPRR2D,
RP11-953B20.2, PRKAR2B, RP11-313I2.7, DEFA11P, CTD-2014B16.1, LHB, NOX3, LL22NC03-22A12.9, NFASC, PROKR2, MTND1P27, RP11-374M1.7, SLURP1, HMGB3P11, RP11-348M3.2, POLR2KP2, KRT6B, RP11-336A10.7, CRCT1, MTND5P29, RP1-15D7.1, TMPRSS11E, DPP10, KCNJ12, ADD2,
OR8Q1P, SFTPA1, GRPR, NKX2-1, CYP3A52P, RP11-1281K21.10, HMGB1P15, RP11-480G7.3, TPSG1, AC092162.2, SERPINA12, RP11-293F5.8, MTND1P20, PLA2G2E, RP11-104D21.2, RP11-468N14.4, CDRT15P10, SLC25A1P1, CTC-535M15.1, CLDN5, MTND6P19, ITPK1, FAM90A13, ATP5PFP1, KRT8P25,
RP11-179H18.8, NDUFB2P1, IGKV1D-22, RP11-692E14.1, AKAIN1, GEMIN8P4, SPRR3, DNAJC19P4, RHCG, RP11-662I13.1, RP11-432M8.12, SFTPA2, UBE2QL1, RP11-3K16.1, FGF21, AC092646.2, ETV1, BARX1, IGKV6D-41, RP4-654H19.2, AC007387.2, KLKB1, VAV2, AC092646.1, RP11-20D14.4,
ALDH2, DEFB112, MTCO3P27, USP9YP10, SPRR2A, CCZ1B, RP11-642E20.2, RP11-74B21.1, AKR1B1P7, MTND4LP1, CRNN, NEU2, MTCO1P46, CYCSP55, NOTUM, MTND5P31, CTD-2345M20.2, AC103564.6, RP3-477M7.6, CTXN3, TRAV18, RP11-95P2.4, GHC-1077H7.2, RP11-646I19.1, RP11-338L22.3
